Bothrops alternatus: curated Gene Ontology annotations
Source: UniProt-GOA
Evidence codes: EXP inferred from experiment; IDA direct assay

negative regulation of muscle contraction (biological process, GO:0045932)
- P86453 (Basic phospholipase A2 homolog BaTX): involved in, IDA PMID:19463969

venom-mediated edema (biological process, GO:0044398)
- P86453: involved in, IDA PMID:17270350

venom-mediated muscle damage in another organism (biological process, GO:0044521)
- P86453: involved in, IDA PMID:17270350

venom-mediated myocyte killing in another organism (biological process, GO:0044522)
- P86453: involved in, IDA PMID:17270350

extracellular region (cellular component, GO:0005576)
- P86456 (Acidic phospholipase A2 SpII RP4): located in, EXP PMID:20331996
- P0DI86 (L-amino-acid oxidase): located in, EXP PMID:15142548
- P0C7R7 (Bradykinin-potentiating peptide 13a): located in, EXP PMID:18200607
- P86453: located in, EXP PMID:19463969; located in, IDA PMID:17270350

A2-type glycerophospholipase activity (molecular function, GO:0004623)
- P86456: enables, EXP PMID:20331996
- P86453: NOT enables, IDA PMID:17270350

L-amino-acid oxidase activity (molecular function, GO:0001716)
- P0DI86: enables, EXP PMID:15142548

L-phenylalaine oxidase activity (molecular function, GO:0106329)
- P0DI86: enables, EXP PMID:15142548

toxin activity (molecular function, GO:0090729)
- P86453: enables, IDA PMID:17270350
